GO term: mitotic spindle astral microtubule
Species: Dictyostelium discoideum
Database: Gene Ontology annotations
Description: Any of the mitotic spindle microtubules that radiate in all directions from the spindle poles and are thought to contribute to the forces that separate the poles and position them in relation to the rest of the cell.
Identifier: GO:0061673
Parent terms: is a astral microtubule; part of mitotic spindle
Aspect: cellular component
Evidence codes: IBA biological aspect of ancestor

Genes annotated directly (1):
- kif10 (kinesin family member 10): is active in, IBA
